# vestibular saccular degeneration

Organism: Mus musculus
Source: Mouse Genome Informatics, Mammalian Phenotype annotations of single-gene genotypes

degeneration or loss of the smaller of the two sacs in the vestibule

Genes whose perturbation gives this phenotype (8):
- Atp2b2 (ATPase, Ca++ transporting, plasma membrane 2): Atp2b2<wri>/Atp2b2<wri> PMID:10441500
- Pcdh15 (protocadherin 15): Pcdh15<av-3J>/Pcdh15<av-3J> PMID:15952048; Pcdh15<av-Tg2742Rpw>/Pcdh15<av-Tg2742Rpw> PMID:15952048
- Cdh23 (cadherin related 23 (otocadherin)): Cdh23<v-7J>/Cdh23<v-7J>
- Slc12a2 (solute carrier family 12, member 2): Slc12a2<K842*>/Slc12a2<K842*> PMID:24009395
- Hmx2 (H6 homeobox 2): Hmx3/Hmx2<tm3Tlu>/Hmx3/Hmx2<tm3Tlu> PMID:15363417
- Hmx3 (H6 homeobox 3): Hmx3/Hmx2<tm3Tlu>/Hmx3/Hmx2<tm3Tlu> PMID:15363417
- Gy (gyro deletion region): Gy/Y PMID:3460077
- S1pr2 (sphingosine-1-phosphate receptor 2): S1pr2<tm1Ajml>/S1pr2<tm1Ajml> PMID:16945494

Identifier: MP:0004329
Parent terms: is a abnormal vestibular saccule morphology
